MBD3 (methyl-CpG binding domain protein 3)
Homo sapiens, ChEA3, Enrichr query co-occurrence library

Content: the 300 genes that most often appear with the factor in gene lists submitted for enrichment analysis

Co-occurring genes (298):
MRPS12, TRIM28, MRPS7, NCOA3, FASN, ATP5F1D, EEF2, HOOK2, H2AX, NDUFS7, TIMM13, MAP2K2, SRMS, DNPEP, S100A9, PRMT1, ACTB, LRIG1, POLR2E, FKBP8, TCF7L1, DDR2, POLR1B, ALDOA, EIF5A,
PKN1, PTBP1, MRPL41, TUBB2A, BHLHE40, ITM2C, RPS15, EPRS1, AURKB, HSP90AB1, WDR18, SMARCA4, MRPL12, PKM, MLF2, JUND, TOMM40, GPX4, RAN, GAPDH, RNF126, BSG, HNRNPU, HSP90AA1, DDOST,
RUVBL2, STMN1, NPM1, NUCLEOLIN, TLE5, PLEC, MCM5, RPL18, RPS2, ADRM1, EIF3B, HMGA1, DOHH, FSCN1, CCDC124, HSPA8, U2AF2, PABPC1, SET, YBX1, CHD4, TUBB4B, UBE2S, HDGF, PXDN,
RPS9, PUF60, DAZAP1, HNRNPAB, PRKCSH, CKB, EEF1D, RPS5, STK11, NCLN, UQCR11, ARHGDIA, RPLP0, RPL36, JUN, RPS19, RANGAP1, ABCB1, STUB1, MCM7, THOP1, ACTG1, HSPD1, MRPL13, KHSRP,
CDC34, SF3A2, SRSF2, LMNA, RPLP2, CFL1, SNRPB, LSM4, LDHA, HSPB1, EIF3G, TUBA1B, HNRNPM, DDX39A, CSNK1G2, LMNB2, CIRBP, FBL, UHRF1, NCOR2, LONP1, RPL8, JUNB, PCBP1, NFIC,
MCRIP1, SGTA, MYBBP1A, SSRP1, FUS, MED16, HNRNPH1, RPLP1, DNMT1, RCC2, SNRNP70, GDF15, ENO1, RANBP1, BANF1, NDUFB7, APRT, VARS1, PARP1, TRAF3, SFPQ, GNB2, POLD1, RPS28, FKBP4,
PPIA, HNRNPL, CTBP1, PDPK1, NR2F6, RMRP, HNRNPA2B1, PFN1, DDIT4, LMNB1, MCM3, PTMA, SSBP4, TOP2A, GPX1, CDK4, NAP1L1, ATAD3A, PRNP, ALYREF, CDKN1A, UBTF, PSMA7, H1-10, MYC,
PCNA, RPL28, MTA1, HRAS, HDAC2, CYC1, SRRM2, NUBP2, FANCA, SNRPD2, KPNA2, RPL3, POLR1G, CIC, HMGB2, LSM7, TMPO, MYH9, RPS14, RNASEH1P1, MKNK2, HNRNPA0, RPS10, CTDSP2, H2AZ1,
RPS11, COPE, BOP1, TBL3, KLF16, TPI1, RPL13A, GATAD2A, HNRNPD, PSMD3, GTF2I, HNRNPF, ACTN4, MAZ, ILF3, POLD2, CBX5, MTA2, HHAT, RPL35, BAX, SLC3A2, HSPBP1, EPN1, KPNB1,
NUDC, UBC, PIGQ, RALY, CCT3, DDX21, RRM2, STIP1, SRSF1, MCM4, PRPF19, DCTPP1, NDUFA11, PPP1R14B, RACK1, CDT1, CTSD, EEF1A1, EIF4A1, ISYNA1, PRRC2A, TRMT61A, NHP2, FZR1, NOP56,
GNPDA1, GRWD1, ELOB, PA2G4, SRRT, CCND1, RPS3, PPAN, PTP4A3, RPL19, RBBP7, MCM6, RPL37A, HSPA5, MATR3, INTS1, CDC20, EGR1, FASTK, RPL29, RPL14, DDX5, HNRNPC, RPL10A, APOE,
YWHAE, SH3GL1, SIVA1, PHB2, PGLS, SRSF6, RPL18A, PITRM1, EIF4G1, NOC4L, ANP32B, SCRIB, PPP1CA, TMEM259, ARID1A, MARCKSL1, GIPC1, G3BP1, BIRC5, ABHD17A, SERBP1, CDK1, CALR
